5-Fluorouracil
Homo sapiens, DSigDB

Evidence: text mining of abstracts

Genes named with it (194):
- ABCA1: PMID 21424124, 23429291, 22905237, 22800348, 25019346, 21130731
- ABCC2: PMID 21206495, 23232902, 21881227, 22201120, 22580657, 21517231
- ABCC3: PMID 20824050, 23125179, 20930123, 20930123, 20233511, 24103265
- ABCC5: PMID 20824050, 24212609, 21217520, 20930123, 20597995, 21116627
- ABCG2 (ATP binding cassette subfamily G member 2 (JR blood group)): PMID 20714440, 23558935, 21344428, 23355249, 20700687, 24700253
- ACKR5: PMID 21782419, 23085145, 24500789, 21533812, 24008363, 24305309
- ADM (adrenomedullin): PMID 20700687, 22524797, 24394033, 22800348, 24394034, 22784390
- AFP: PMID 20448262, 24406219, 20484035, 20336154, 22511901, 20234360
- AKR1B1 (aldo-keto reductase family 1 member B): PMID 20482226, 21243325, 23564482, 20798686, 20593180, 23063289
- ALB: PMID 22994847, 23395619, 22736137, 20358256, 24755457, 22446815
- APOBEC3B: PMID 21625252, 21804305, 24022189, 20944490, 21915635, 21325291
- ATM: PMID 21613406, 20876284, 21674128, 21841826, 24801380, 22194930
- ATP8A2 (ATPase phospholipid transporting 8A2): PMID 23548131, 22110208, 22217990, 22132732, 22773193, 24132143
- AURKB: PMID 22508373, 23529007, 21887339, 24940694, 20957480, 23457527
- BAX: PMID 21036698, 23329644, 22213289, 23801079, 22532570, 21109480
- BCL2: PMID 20106644, 22652645, 22825128, 22517702, 22206670, 22223359
- BCL2L1: PMID 21043999, 22312705, 21474236, 24126887, 23169477, 21161336
- BRCA1: PMID 21224644, 24104963, 22202344, 24402422, 22444164, 22968820
- CASP3: PMID 21780130, 23749906, 22515092, 21461573, 23816136, 22652645
- CASP8: PMID 21043999, 21474236, 21548803, 23108402, 24800927, 21669575
- CASP9: PMID 22206670, 22223359, 22823110, 24249161, 22275826, 25087947
- CBX8: PMID 22189143, 24499357, 23353743, 21790499, 21088767, 21088767
- CCL20: PMID 23818350, 22039087, 24376924, 24005420, 20675069, 24629143
- CD34: PMID 22876791, 24058407, 23348694, 24647425, 21550686, 22171214
- CD4: PMID 22867746, 24308838, 24750599, 19744801, 23225438, 23341700
- CD44: PMID 23478146, 23608803, 22217990, 23768762, 22527182, 21161336
- CD53: PMID 22552543, 22736392, 23560505, 24874475, 24874475, 20381452
- CD8A: PMID 24750599, 22421942, 23341700, 21822560, 21217520, 22295090
- CDC123: PMID 23336373, 20184012, 23558238, 24060910, 22825330, 25013420
- CDCA7L: PMID 23588527, 21965773, 21617862, 21449674, 21487324, 24924837
- CDH2: PMID 24452635, 24452635, 22993328, 24816738, 24816738, 24062002
- CDK2 (cyclin dependent kinase 2): PMID 22716215, 22641337, 22641337, 20630104, 21821547, 24619837
- CDKN2A: PMID 22052826, 24114858, 24529061, 24816738, 24969413, 24510315
- CDT1: PMID 23473373, 21596545, 23479137, 23423487, 20700687, 24676670
- CEACAM3: PMID 22968062, 22247707, 24423964, 24331320, 22622469, 24393990
- CHEK1: PMID 23253900, 20811685, 24349411, 21674128, 20368736, 20368736
- CHEK2: PMID 21674128, 24801380, 23678290, 23724141, 21831962, 22420423
- COG3: PMID 21931273, 24999713, 21040359, 24934992, 21228335, 22260991
- COX8C: PMID 22985776, 23226112, 21174613, 21325445, 21163769, 21414740
- CSF2: PMID 24292263, 24288726, 20386463, 23449328, 23449328, 21217520
- CSF3: PMID 21799689, 22042783, 23054756, 23555959, 24523621, 21121833
- CXCL12: PMID 20833981, 20833981, 22802336, 24209831, 21670985, 22607768
- CYCS: PMID 22825128, 21474236, 19967538, 25087947, 21997391, 22527182
- CYLD: PMID 21863834, 23434714, 22403622, 23627047, 24529474, 22301425
- CYP2C8: PMID 20596643, 21521021, 22529255, 20162308, 20162308, 20671989
- CYREN: PMID 20821329, 20479552, 20347607, 22467680, 22938439, 24052311
- DDR2: PMID 24023306, 24170546, 20446812, 24126887, 23762272, 24278495
- DDX53: PMID 20630914, 24583651, 23270473, 20678220, 21187489, 24982337
- DHFR: PMID 24450514, 20951595, 24849329, 24469112, 24751000, 22221825
- DNMT1: PMID 21359954, 24676085, 24676085, 24676085, 24099765, 23846337
- DPYS: PMID 22199347, 23199091, 23070091, 20920994, 19697054, 21107571
- DSC2: PMID 21497491, 20738221, 22362140, 24499357, 23916887, 22286228
- DUT: PMID 22339362, 19968781, 19968781, 19968781, 22607122, 24940694
- EGF: PMID 23554613, 24170546, 21119032, 24405586, 23674135, 22179434
- EGFR: PMID 22160350, 24023306, 21710497, 21036887, 24451749, 21048039
- ELF3: PMID 20878122, 22825128, 20868995, 21223795, 21082354, 21374737
- EPHB2: PMID 24351824, 24331695, 23975242, 24386625, 24573253, 23837948
- ERBB2: PMID 24170546, 24999713, 23708506, 20590442, 20590442, 21532492
- ERCC1 (ERCC excision repair 1, endonuclease non-catalytic subunit): PMID 23481186, 22571922, 20503071, 22110208, 24021093, 24403450
- ERCC2: PMID 21809663, 21137242, 23317245, 23894404, 21137234, 20385995
- ESR1 (estrogen receptor 1): PMID 19575284, 19455332, 20878674, 21537942, 21248440, 21325445
- EZH2: PMID 21717453, 24658854, 23291714, 23562851, 21926398, 24345883
- FLT1: PMID 24511010, 22421332, 22392642, 20723540, 21464406, 22983756
- FLT4: PMID 21803141, 23432601, 21255648, 22275826, 21425575, 20440858
- FN1: PMID 19797222, 22426199, 21115074, 24452447, 23160694, 22892453
- GEM: PMID 23267918, 21566455, 23341700, 20147334, 21336723, 23267917
- GPX1: PMID 23044102, 22327488, 24817064, 22135534, 21422598, 23990499
- GSTT1 (glutathione S-transferase theta 1): PMID 23894404, 21431478, 23020798, 24535908, 20385995, 20568049
- GYPE: PMID 20628391, 22508373, 23529007, 22321460, 20080456, 20957480
- H2AX: PMID 21087350, 23458185, 24033642, 20372780, 22188649, 22336586
- HBA1: PMID 21350194, 22002472, 22171214, 22040429, 22963136, 24567516
- HBB: PMID 22202363, 22502668, 23011911, 22320987, 20037758, 24535240
- HEBP1: PMID 21969819, 24175806, 23314856, 23314856, 24743738, 24261939
- HNF4A (hepatocyte nuclear factor 4 alpha): PMID 20143466, 20068567, 21062980, 21062980, 20965850, 21750908
- HPD: PMID 21756828, 23373735, 20388844, 24262257, 21546157, 21610170
- HRAS: PMID 23009572, 24393977, 20507797, 21931273, 24999713, 21040359
- HSD17B1 (hydroxysteroid 17-beta dehydrogenase 1): PMID 21601882, 24073856, 24073856, 24370904, 20697686, 22152385
- HSPA4: PMID 21522149, 20123731, 22024067, 23710334, 24362470, 21453385
- HSPA5: PMID 23456958, 21555373, 22684338, 24699568, 23428538, 21571834
- HSPB2: PMID 22024067, 21989268, 22842517, 22842517, 22842517, 23710334
- HYCC1: PMID 22152385, 21809025, 23267913, 24331695, 24393928, 23732780
- IFNA1: PMID 21568934, 21132451, 20074168, 20877353, 24367220, 22552136
- IFNA17: PMID 20616597, 21474236, 20407444, 21739122, 21463985, 20188757
- IFNG: PMID 20388795, 21757983, 24750599, 24187487, 24992758, 24992758
- IGFBP1 (insulin like growth factor binding protein 1): PMID 21082354, 21965739, 23295255, 20066734, 20066734, 19861972
- IGHV3-16 (immunoglobulin heavy variable 3-16 (non-functional)): PMID 23626689, 23481061, 23481061, 23894404, 21431478, 23020798
- IGLL1: PMID 20670978, 22120481, 24356623, 23479384, 22781390, 23323004
- IGLL2P: PMID 21132451, 22134040, 24969413, 19526201, 22033636, 21109376
- IGLL3P: PMID 22731246, 24492674, 20087786, 22074002, 24240137, 20450596
- IL10: PMID 24608924, 22291191, 22524518, 23814492, 23814492, 23445638
- IL1R1: PMID 21723691, 21723691, 20888173, 20888173, 23433850, 20844880
- IL2: PMID 22960080, 24189396, 22791308, 20153039, 22301002, 24750599
- IL24: PMID 22899557, 22899557, 24434574, 24434574, 22820863, 22820863
- IL3 (interleukin 3): PMID 21963492, 23239440, 22159640, 22474250, 22367509, 22367509
- IL6: PMID 24583651, 23382968, 23072534, 22291191, 21737644, 23934972
- INS: PMID 21186417, 20450582, 21513489, 23022328, 24262257, 24068609
- JAG1: PMID 22621392, 21756828, 22531515, 24100731, 23478146, 23608803
- KCNJ11: PMID 24024896, 24024896, 22294766, 22294766, 23641929, 23641929
- KDR: PMID 20151671, 23508585, 23508585, 23202910, 21999177, 22139032
- KIT: PMID 23749896, 24446491, 23376192, 22159640, 23124433, 19802517
- KRT19: PMID 20484035, 24916547, 24916547, 25023626, 25023626, 23958557
- KRT5: PMID 23483540, 21167769, 20209131, 20593180, 23155283, 20665103
- LCN1: PMID 24936150, 20727737, 23691439, 23691439, 20127019, 21332317
- LDHA (lactate dehydrogenase A): PMID 24172058, 21910346, 22490491, 24456604, 21997391, 20655303
- MAPK3: PMID 22008504, 22474250, 21707510, 21707510, 24669014, 21737644
- MCL1: PMID 22527182, 20154595, 20576107, 22216150, 21430357, 24812029
- MIR21: PMID 20178687, 24275137, 20978511, 21078976, 22382630, 22322462
- MMP2: PMID 23841270, 23841270, 22673314, 24890748, 24684961, 21743967
- MMP9: PMID 20568543, 20669644, 22673314, 24475577, 21866662, 20801641
- MPO: PMID 21307648, 24047797, 22729158, 22412841, 24172058, 23107827
- MSH2: PMID 22266192, 20824433, 21185836, 22526901, 19949897, 19949897
- MTHFR: PMID 22343422, 21332317, 21471424, 21044746, 20447923, 23422951
- MTOR: PMID 24312415, 24175104, 21548803, 20727673, 24982337, 22336586
- MTX1: PMID 21858274, 21499008, 24860812, 22416214, 21677495, 20647706
- MYC: PMID 25081659, 22088286, 22010341, 21173787, 21161336, 22205615
- NELFCD: PMID 21782419, 23732780, 23814492, 20883737, 24362470, 23749899
- NFKB1: PMID 20570612, 19904749, 19903580, 19739116, 23864195, 20544543
- NFKB2: PMID 23017833, 20433755, 23241148, 20378507, 20594254, 20360934
- NLRP1: PMID 22115800, 24394041, 22776501, 24239965, 22847125, 21947696
- NR4A1: PMID 21921285, 20421266, 23246022, 19628570, 20133263, 22607768
- NSG1: PMID 21544729, 24814616, 20354524, 24919507, 24740560, 20633010
- OPTN: PMID 20151671, 20151671, 20849845, 23192274, 22590561, 21903448
- OXSM: PMID 22898155, 22784939, 22456329, 21235683, 22393994, 24140268
- PAK3: PMID 20630104, 19621386, 24681512, 24277474, 21205074, 23063289
- PARP2: PMID 21544729, 20514446, 21036698, 21057529, 23758730, 24250621
- PAX3: PMID 22716215, 20688607, 23438367, 24007863, 20081809, 20647341
- PCNA: PMID 23554613, 24091730, 21619678, 23099809, 24740560, 23428538
- PGF (placental growth factor): PMID 24833892, 20484123, 23102896, 23444216, 20008624, 24445500
- PGP: PMID 25091987, 23001460, 22367509, 21690071, 22874769, 22132732
- PGR: PMID 20878674, 21719750, 24725534, 22625227, 24126575, 21305539
- PIK3CD: PMID 24999713, 22336586, 24597478, 22270257, 24692733, 22172323
- PLAU: PMID 23235459, 23235459, 21887697, 21496284, 22983008, 24368982
- PLXNA3: PMID 22247707, 22397954, 20074168, 23455204, 20800023, 21575526
- PPARG: PMID 22321888, 20568543, 20669644, 20663321, 23645743, 23017388
- PR@: PMID 23359275, 22421082, 20567107, 23863581, 21224589, 22154591
- PRDX2 (peroxiredoxin 2): PMID 19756602, 20407444, 20811948, 22623418, 23508585, 21737628
- PTEN: PMID 20663321, 21119032, 24187456, 24052409, 21078976, 22322462
- PTGS1: PMID 22654430, 23322993, 22066110, 22959205, 24934992, 23852449
- PTK2B: PMID 25075187, 21555373, 21364753, 21098876, 20433755, 21910008
- RASGRF1: PMID 23810377, 21737644, 23348694, 23619566, 20530432, 20008624
- RBP3 (retinol binding protein 3): PMID 22139443, 22139443, 22641337, 20425122, 21243325, 20811661
- RHO: PMID 20614445, 23440808, 21386925, 22087844, 23787902, 23092262
- RNASEH2A: PMID 21975339, 22899557, 19856312, 22252525, 20632440, 24970398
- ROS1: PMID 22823110, 22403796, 21036698, 24052409, 24999622, 23317879
- RPN2: PMID 22160350, 22960985, 20716875, 20181235, 22278377, 21443091
- SART3: PMID 21880609, 20491776, 21447833, 21447833, 21447833, 21447833
- SCN5A: PMID 24069522, 23403306, 23391716, 23807450, 23658244, 24141111
- SERPINA1: PMID 21133646, 23842854, 22954916, 23894404, 24326871, 22320227
- SERPINB3: PMID 21035287, 19697054, 23749896, 21368491, 22918008, 24890748
- SETD2: PMID 21737664, 23894152, 24342832, 23017388, 22308296, 22847606
- SH3PXD2A: PMID 21048039, 21741827, 21601111, 21638049, 23792211, 21111561
- SHBG: PMID 24005798, 21566434, 21566434, 24705750, 22433290, 24228095
- SIRT1 (sirtuin 1): PMID 21067862, 24959376, 23952905, 24512730, 23954321, 22623155
- SLC22A3 (solute carrier family 22 member 3): PMID 19845688, 23216104, 22993328, 21757396, 22205615, 20081809
- SLC25A16: PMID 21925254, 20566400, 22349052, 21255648, 22275125, 23827576
- SLC29A1: PMID 23271323, 24301456, 22091436, 20824050, 20824050, 20944490
- SLC6A8: PMID 23818350, 21571383, 23576020, 23207941, 22778748, 24982463
- SLC7A1 (solute carrier family 7 member 1): PMID 24172058, 24817064, 22135534, 22773580, 22613234, 24444547
- SMUG1: PMID 23253900, 24036853, 21892034, 21224580, 23053320, 21224588
- SOX2: PMID 19845688, 23216104, 21811761, 21996439, 22205615, 21167769
- SPARC: PMID 24833352, 23846927, 24309322, 24683721, 21561529, 22226241
- ST14: PMID 20494707, 20647714, 23064071, 24393875, 23575907, 23075717
- STAT3 (signal transducer and activator of transcription 3): PMID 21651859, 20484035, 24331695, 23402820, 22790872, 21690569
- TACR2: PMID 22159640, 22802336, 24209831, 19727732, 22629369, 24981311
- TAOK1: PMID 22186294, 24549317, 22552693, 24587255, 23864195, 21914061
- TAS2R62P: PMID 24627042, 22188649, 20679599, 20831907, 21668582, 22833573
- TBXAS1: PMID 20727737, 22202378, 23645036, 20177669, 20589706, 23446022
- TCOF1: PMID 21661452, 23341363, 21287780, 21287780, 24190362, 20735209
- TENM1: PMID 22067673, 24331320, 23207941, 21106599, 21185836, 22110208
- TFE3: PMID 21737644, 23348694, 23348694, 23229794, 20706620, 24129235
- THBS1: PMID 21804921, 24746899, 20372793, 20372793, 21390182, 22382585
- TIMM8A: PMID 21814034, 20728836, 21162886, 21575526, 23872252, 22610788
- TK2: PMID 23557932, 24511010, 23762272, 22560972, 22560972, 20723540
- TNF: PMID 22436700, 22791308, 22791308, 20132044, 20530410, 23341531
- TNFRSF10B: PMID 23908588, 23908588, 24324958, 24324958, 24512730, 24512730
- TNFSF10: PMID 23429289, 20876774, 24324958, 24100378, 24122835, 24920238
- TOP1: PMID 23284638, 24103454, 22362039, 21159603, 23029106, 23169295
- TOP2A (DNA topoisomerase II alpha): PMID 24103454, 21917518, 20079691, 20038724, 22042366, 24844210
- TP53: PMID 22525470, 24852464, 21205083, 22441128, 22312705, 23235459
- TRAF3: PMID 21480341, 20697159, 24726845, 24726845, 24726845, 24370904
- TRAPPC9: PMID 22097495, 22526145, 22088286, 22260036, 24305361, 21299047
- TSC1: PMID 21506117, 24865963, 23983256, 24658854, 21609932, 21955833
- TUBE1: PMID 22472887, 20821328, 23881549, 20345482, 20398790, 20438860
- TYMS: PMID 20485548, 22303938, 21036767, 22324043, 22824673, 23915286
- UMPS: PMID 20127019, 22545049, 21572321, 21368461, 20384633, 20407238
- UPRT: PMID 21666018, 23444104, 20617462, 22076043, 22076043, 20823283
- VEGFA: PMID 20591220, 24452949, 20526100, 22382631, 21425577, 23135527
- VIM: PMID 22993328, 21182764, 23710334, 22205702, 23607775, 24466541
- VIPR1: PMID 23254962, 20540418, 20540418, 23643670, 22981710, 21491084
- WLS: PMID 24700253, 23643670, 24785275, 23560381, 23564482, 20393015
- XIAP: PMID 23429289, 20154595, 22082587, 23758730, 21629658, 20876774
- XRCC1: PMID 22580644, 23317245, 23096768, 23096768, 23894404, 22194930
- YWHAG: PMID 21989268, 22192357, 21910008, 22315133, 22532570, 21831962
- ZNF234: PMID 22947087, 22308296, 22248601, 23104721, 20372793, 23695365
